Gene list: Forced expiratory volume in 1-second (best measure) 20150 raw
Species: Homo sapiens
Database: Enrichr library UK Biobank GWAS v1
Set type: genes mapped to variants associated with a trait
Resource: https://www.ukbiobank.ac.uk/tag/gwas/

Genes (399):
AFAP1, SOCS5, MED13L, CHSY1, TET1, COMMD4, PDE3A, BCKDHB, APEH, NMNAT2, CASZ1, PCGF5, GATA5, TSEN54, TWIST2, ELAVL2, TNXB, CDK12, SLC22A4, CAPRIN2, HCG27, DSE, ASPSCR1, SART1, KLF11,
RSRC1, PRKG2, VGLL2, MPHOSPH9, NDUFS4, WWP2, XRN2, AFAP1L1, ADCY5, NNT, TET2, PLAGL2, DCBLD2, DNAJC27, SKI, ACAN, PIP5K1A, IGF2BP2, TP53, ADAM19, AGPS, SLC44A2, CACFD1, RYBP, BTBD1,
LAMB2, C1GALT1, SLC17A4, MLLT6, NPNT, PRSS23, TIPARP, FBLN2, RBBP7, HORMAD2, ELN, SLC35D2, PARN, CYP26A1, RSPO3, ZMIZ1, SSC5D, FANCE, RNF32-DT, APPL1, SLC17A2, ALX1, ATP6V1C2, SRPX, CSHL1,
HLX, HTR4, HHIP, SUN1, NOA1, VMAC, TNS1, DCAF12L2, RTEL1, KIAA1614, EGR2, WNT4, PDIA6, PRKCA, GTF2H5, ZNF341, ITM2A, ENSA, IGF1R, LPAR4, ZFP1, TRIM63, TLE1, NMBR, PPARD,
CARMIL1, CELF1, DST, SUOX, FMNL3, OR2J3, NYNRIN, LAMA2, VTA1, CTBP1, KDM2A, SLMAP, MEF2C, SH3RF1, AOC1, ZNF219, EFEMP1, SCN4A, C8orf34, LTBP4, ATAD2B, DNASE1, PLEKHM1, EPB41L2, BLTP3A,
UQCC2, MAP3K1, SH3GL3, H2BC13, KDM4B, PPIL6, PIEZO1, ADAMTS10, CENPW, CEP120, XRCC5, ZNF628, H6PD, ARMS2, ZNF638, SERPINF1, GAGE1, SH3PXD2A, COL5A2, DOK7, PXMP4, CELF4, GHSR, RXRA, TBX5,
FOXP1, CERS6, SCMH1, ESR1, AXIN2, VPS45, EEF1G, CTAGE1, R3HDM1, ITIH6, PSMD2, HLA-DQA1, HLA-DRB1, PCDHA1, FGF10, ZNF789, ZNF165, HAAO, SERPINA1, MDM4, TNKS, MN1, PFKFB4, DGKG, SOCS2,
TCP11L1, SLC38A2, ZSCAN2, RIN3, BMP2, EYA2, NDUFS3, SPRY1, WWOX, MSRB3, H1-10, KANSL1, PPP6R3, RUVBL1, MRPS18B, MAD1L1, CITED2, ARHGAP1, TMEM114, GNS, ZKSCAN8, HLA-G, SNX2, ILF3, EML3,
DLEU7, UTRN, LRP5, ASTN2, NFE2L2, LRRC37A2, CDO1, CXCR4, ERI1, BCL7C, ZHX2, INPP5B, DACH1, TGFB2, CTNNB1, LYPLAL1, OR14J1, BTN3A2, THADA, HYKK, KCNS3, MEIS1, AP3B1, SLC7A1, ANAPC4,
HTT, ZFAT, H2BC11, RPUSD4, CHCHD7, ZBTB35, HMGA1, BAG3, PRICKLE2, NSF, SLX4IP, CD46, C1QL1, AFF3, STAU1, CEP95, IGF2BP3, LOXL1, ZBTB38, RAD51B, SATB2, DLG1, PTHLH, NFIC, TCF19,
CDK6, UTP4, GDF5, RTL1, NFATC4, AIMP1, MTCL1, EBF1, PRDM11, KLHL22, SCARF2, DTWD1, DTNB, SLC1A7, PITX1, QSOX2, ENPP2, GLIS3, BOK, RDH14, TRIM27, MXD3, IGF1, GPR19, FER,
ZNF322, IL17RD, LEKR1, SLC26A8, ITPR3, PCSK5, TLK1, HTRA1, SPTBN2, BNC2, ELF2, GPC5, STH, CCND2, DLC1, DNM3, SP4, FAF1, MAB21L4, DPF2, L3MBTL3, MECOM, NCOA6, BMPR2, CHRNA4,
COX6A1, GADD45G, EML4, POFUT4, SMARCA2, LRMDA, STC2, DCC, UTP6, HMGN2, LCORL, HMCES, RUNX1, ITGA2, SMLR1, ANAPC10, ARHGEF17, CACNA2D3, SNU13, XIAP, USP33, DEDD2, IRS1, MSRA, MPPED2,
TRIM13, HRH4, GSDMC, NOX4, ADAMTSL3, AFG1L, CDKAL1, TMSB15A, ADAMTS6, SLC25A21-AS1, CDC42BPA, ADCY3, ZNF169, CAMK2G, FSD2, NXF5, BSN, KLF5, ATP13A2, THBS2, TSPAN9, VRTN, CNNM2, PRL, TRIM71,
NR4A2, RALGPS2, ID4, MICAL3, AHI1, RPP21, ACMSD, HMGA2, CTSB, RFT1, DIS3L2, THSD4, ARMC2, ZSCAN12, MICAL1, IGF2, NSD1, AXIN1, TMED7, HDAC9, SUCLG2, SCAND3, XKR6, MAPT, ADAMTS17,
TMEM178B, BBS1, RERG, PARL, COL4A5, TMEM38B, ABT1, ZNF184, UPF3A, RREB1, CDC123, CCDC91, LIN28B, HLA-A, BNC1, PTCH1, DENND2D, GPC3, WNT7A, NR0B1, CHRM3, UBR3, OTX2, RAB3IL1
